Organism: Caenorhabditis elegans
Source: Alliance of Genome Resources curated wild-type expression

Genes expressed here (36):
- nsy-7 (Transcription factor nsy-7): (L4 larva Ce, in situ reporter) PMID:32814896
- hrpu-2 (RRM domain-containing protein): (Nematoda Life Stage, in situ reporter) PMID:29217678
- ceh-48 (One cut domain family member): (L4 larva Ce, in situ reporter) PMID:32814896
- ceh-38 (Homeobox protein ceh-38;One cut domain family member): (L4 larva Ce, in situ reporter) PMID:32814896
- dbl-1 (Protein dbl-1): (Nematoda Life Stage, in situ reporter) PMID:9847238
- del-1 (Amiloride-sensitive sodium channel subunit alpha;Degenerin del-1): (adult Ce, in situ reporter) PMID:28677525; (L4 larva Ce, in situ reporter) PMID:28677525; 2 more
- lin-39 (Homeobox protein lin-39): (Nematoda Life Stage, expression assay) PMID:31902393; (Nematoda Life Stage, in situ reporter) PMID:35226663; 1 more
- unc-3 (Transcription factor unc-3): (Nematoda Life Stage, expression assay) PMID:31902393
- ceh-20 (Homeobox protein ceh-20): (L4 larva Ce, expression assay) PMID:32814896
- unc-17 (Vesicular acetylcholine transporter unc-17): (Nematoda Life Stage, in situ reporter) PMID:26705699
- ceh-89 (Homeodomain-only protein): (L4 larva Ce, expression assay) PMID:32814896
- zfh-2 (Zinc Finger and Homeobox;Zinc finger homeobox protein 4;Zinc finger protein): (L4 larva Ce, expression assay) PMID:32814896
- unc-4 (Homeobox protein unc-4): (L4 larva Ce, expression assay) PMID:32814896
- ceh-74 (Homeobox domain-containing protein): (L4 larva Ce, in situ reporter) PMID:32814896
- bnc-1 (Basonuclin zinc finger protein homolog): (adult Ce, expression assay) PMID:28677525; (larva Ce, expression assay) PMID:28677525
- ceh-100 (Homeobox domain-containing protein): (L4 larva Ce, expression assay) PMID:32814896
- ceh-58 (Homeobox domain-containing protein): (L4 larva Ce, expression assay) PMID:32814896
- acr-2 (Acetylcholine receptor subunit beta-type acr-2): (Nematoda Life Stage, in situ reporter) PMID:33378642
- ceh-41 (Homeobox domain-containing protein): (L4 larva Ce, in situ reporter) PMID:32814896
- pag-3 (Zinc finger protein GFI1 homolog pag-3): (Nematoda Life Stage, immunohistochemistry) PMID:11923211; (Nematoda Life Stage, in situ reporter) PMID:9169852
- ceh-39 (Homeobox protein ceh-39): (L4 larva Ce, in situ reporter) PMID:32814896
- ceh-44 (Homeobox protein cut-like ceh-44): (L4 larva Ce, expression assay) PMID:32814896
- exc-7 (RRM domain-containing protein): (newly molted young adult hermaphrodite Ce, expression assay) PMID:32550450
- mab-5 (Homeobox protein mab-5): (L4 larva Ce, in situ reporter) PMID:32814896
- ceh-30 (Homeobox protein ceh-30): (L4 larva Ce, in situ reporter) PMID:32814896
- ace-2 (Carboxylic ester hydrolase): (Nematoda Life Stage, in situ reporter) PMID:26705699
- lin-41 (Protein lin-41): (Nematoda Life Stage, expression assay) PMID:35622497
- cfi-1 (AT-rich interactive domain-containing protein cfi-1): (larva Ce, in situ reporter) PMID:28677525; (adult Ce, in situ reporter) PMID:28677525
- unc-62 (Homeobox protein unc-62): (L4 larva Ce, in situ reporter) PMID:32814896
- ceh-82 (Homeobox domain-containing protein): (L4 larva Ce, in situ reporter) PMID:32814896
- cho-1 (High-affinity choline transporter 1): (Nematoda Life Stage, in situ reporter) PMID:26705699
- ceh-13 (Homeobox protein ceh-13): (L4 larva Ce, in situ reporter) PMID:32814896
- unc-6 (Netrin unc-6): (Nematoda Life Stage, in situ reporter) PMID:8562088
- ceh-18 (Homeobox protein ceh-18;POU domain protein): (L4 larva Ce, in situ reporter) PMID:32814896
- ceh-88 (Homeobox domain-containing protein): (L4 larva Ce, in situ reporter) PMID:32814896
- ceh-21 (Homeobox protein ceh-21): (L4 larva Ce, in situ reporter) PMID:32814896

Structure: VA5
Ventral cord motor neuron, innervates ventral body muscles
Identifier: WBbt:0004864
Parent terms: is a ventral cord neuron; is a VA neuron
